Organism: Mus musculus
Source: miEAA, miRBase Seed family mature

microRNAs (1):
- mmu-miR-3097-5p

microRNA set: ACAGGUG
